# spinocerebellar ataxia 35

Organism: Mus musculus
Source: Alliance of Genome Resources disease annotations
Evidence codes: IEA electronic annotation

An autosomal dominant cerebellar ataxia that is characterized by a slowly progressive ataxia, tremor, dysarthria and hyperreflexia, has material basis in mutation in the TGM6 gene.

Associated genes (1):
- Tgm6 (transglutaminase 6): implicated via orthology, IEA based on TGM6 (Hsa)

Identifier: DOID:0050982
Synonyms: SCA35; spinocerebellar ataxia type 35; TGM6-RELATED CONDITION
Parent terms: is a autosomal dominant cerebellar ataxia
